# TG(20:4(5Z,8Z,11Z,14Z)/14:1(9Z)/22:5(4Z,7Z,10Z,13Z,16Z))

Organism: Homo sapiens
Source: Harmonizome dataset HMDB Metabolites of Enzymes
Set type: metabolite
Association: protein-metabolite associations by manual literature curation
Measurement: association by literature curation

Genes (34):
- PNPLA3 (patatin like domain 3, 1-acylglycerol-3-phosphate O-acyltransferase)
- LIPC (lipase C, hepatic type)
- APOE (apolipoprotein E)
- CPT1B (carnitine palmitoyltransferase 1B)
- MTTP (microsomal triglyceride transfer protein)
- SLC27A1 (solute carrier family 27 member 1)
- PNLIPRP2 (pancreatic lipase related protein 2 (gene/pseudogene))
- APOA1 (apolipoprotein A1)
- LPL (lipoprotein lipase)
- PNLIPRP1 (pancreatic lipase related protein 1)
- APOA5 (apolipoprotein A5)
- CPT2 (carnitine palmitoyltransferase 2)
- DGAT1 (diacylglycerol O-acyltransferase 1)
- CPT1A (carnitine palmitoyltransferase 1A)
- P4HB (prolyl 4-hydroxylase subunit beta)
- APOC3 (apolipoprotein C3)
- APOA4 (apolipoprotein A4)
- MOGAT3 (monoacylglycerol O-acyltransferase 3)
- MGLL (monoglyceride lipase)
- CEL (carboxyl ester lipase)
- MOGAT1 (monoacylglycerol O-acyltransferase 1)
- PLB1 (phospholipase B1)
- PNLIP (pancreatic lipase)
- PNPLA4 (patatin like domain 4, phospholipase and triacylglycerol lipase)
- LIPG (lipase G, endothelial type)
- APOB (apolipoprotein B)
- MOGAT2 (monoacylglycerol O-acyltransferase 2)
- DGAT2 (diacylglycerol O-acyltransferase 2)
- LIPE (lipase E, hormone sensitive type)
- CETP (cholesteryl ester transfer protein)
- CES1 (carboxylesterase 1)
- LIPF (lipase F, gastric type)
- CD36 (CD36 molecule (CD36 blood group))
- LIPA (lipase A, lysosomal acid type)

Link: http://www.hmdb.ca/metabolites/HMDB54092
